diarrhea
Rattus norvegicus, Rat Genome Database disease ontology annotations

A gastrointestinal system disease described as the condition of having frequent loose or liquid bowel movements. Acute diarrhea is a common cause of death in developing countries and the second most common cause of infant deaths worldwide. The loss of fluids through diarrhea can cause severe dehydration which is one cause of death in diarrhea sufferers. Along with water, sufferers also lose dangerous amounts of important salts, electrolytes, and other nutrients. There are at least four types of diarrhea: secretory diarrhea, osmotic diarrhea, motility-related diarrhea, and inflammatory diarrhea.

Identifier: DOID:13250
Synonyms: diarrheas; diarrhoea
Parent terms: is a gastrointestinal system disease; is a Digestive Signs and Symptoms
Child terms with annotated genes: secretory diarrhea (7); congenital diarrhea (15); glucose-galactose malabsorption (1); functional diarrhea (1); Trehalase Deficiency (1); Primary Bile Acid Malabsorption (2); RESPIRATORY INFECTIONS, RECURRENT, AND FAILURE TO THRIVE WITH OR WITHOUT DIARRHEA (1); Infantile Diarrhea (53); DIARRHEA 10, PROTEIN-LOSING ENTEROPATHY TYPE (1)
Evidence codes: IDA direct assay; IMP mutant phenotype; ISO sequence orthology

Genes annotated directly (51):
- Abcb1a (ATP binding cassette subfamily B member 1A): ISO from CTD PMID:32387182
- Abcc2 (ATP binding cassette subfamily C member 2): ISO from CTD PMID:32387182
- Abcg2 (ATP binding cassette subfamily G member 2): ISO from CTD PMID:32387182
- Ahcy (adenosylhomocysteinase): ISO from ClinVar PMID:25741868
- Arx (aristaless related homeobox): ISO from ClinVar PMID:25741868
- Atp6v0a4 (ATPase H+ transporting V0 subunit a4): ISO from ClinVar PMID:12414817
- Atp8b1 (ATPase phospholipid transporting 8B1): ISO from ClinVar PMID:25741868
- Cd14 (CD14 molecule): ISO from CTD PMID:21596674
- Cftr (CF transmembrane conductance regulator): ISO from ClinVar PMID:16199547
- Cnr2 (cannabinoid receptor 2): ISO from CTD PMID:27611972
- Cpa1 (carboxypeptidase A1): ISO from ClinVar PMID:23955596
- Creld1 (CRELD disulfide isomerase 1): ISO from ClinVar PMID:25741868
- Csf3 (colony stimulating factor 3): ISO from CTD PMID:7543699
- Ctla4 (cytotoxic T-lymphocyte-associated protein 4): ISO from ClinVar PMID:31156616
- Cyp2u1 (cytochrome P450, family 2, subfamily u, polypeptide 1): ISO from ClinVar PMID:23176821
- Dgat1 (diacylglycerol O-acyltransferase 1): ISO from CTD; ISO from ClinVar PMID:25741868
- Efemp1 (EGF-like fibulin extracellular matrix protein 1): ISO from ClinVar PMID:28492532
- Fbp1 (fructose-bisphosphatase 1): ISO from ClinVar PMID:23881342
- Gk (glycerol kinase): ISO from ClinVar PMID:25741868
- Gucy2c (guanylate cyclase 2C): ISO from CTD PMID:22436048
- Il1a (interleukin 1 alpha): ISO from CTD PMID:9278552
- Il1rn (interleukin 1 receptor antagonist): ISO from CTD PMID:20844880
- Il2rg (interleukin 2 receptor subunit gamma): ISO from ClinVar PMID:10794430
- Kcnj10 (potassium inwardly-rectifying channel, subfamily J, member 10): ISO from ClinVar PMID:24378235
- Lct (lactase): IDA PMID:15977434
- Lrba (LPS responsive beige-like anchor protein): ISO from ClinVar PMID:25741868
- Ltf (lactotransferrin): ISO from CTD PMID:16640825
- Magt1 (magnesium transporter 1): ISO from ClinVar PMID:28492532
- Mir150 (microRNA 150): ISO from CTD PMID:26937033
- Mme (membrane metallo-endopeptidase): treatment, IMP PMID:3481337
- Mttp (microsomal triglyceride transfer protein): ISO from ClinVar PMID:25741868
- Myd88 (MYD88, innate immune signal transduction adaptor): ISO PMID:20624890
- Myo5b (myosin Vb): ISO from CTD PMID:18724368
- Neurog3 (neurogenin 3): ISO from ClinVar PMID:25741868
- Nfkbia (NFKB inhibitor alpha): ameliorates, ISO PMID:20008138
- Nhej1 (nonhomologous end-joining factor 1): ISO from ClinVar PMID:16439204
- Nmnat1 (nicotinamide nucleotide adenylyltransferase 1): ISO from ClinVar PMID:20301475
- Nod2 (nucleotide-binding oligomerization domain containing 2): ISO from ClinVar PMID:25741868
- Oca2 (OCA2 melanosomal transmembrane protein): ISO from ClinVar PMID:23010199
- Pah (phenylalanine hydroxylase): ISO from ClinVar PMID:10394930
- Pik3cd (phosphatidylinositol-4,5-bisphosphate 3-kinase, catalytic subunit delta): ISO from ClinVar PMID:17576681
- Pyy (peptide YY): ISO from CTD PMID:19925840
- Ripk1 (receptor interacting serine/threonine kinase 1): ISO from ClinVar PMID:25741868
- Scn2a (sodium voltage-gated channel alpha subunit 2): ISO from ClinVar PMID:12620097
- Slc26a3 (solute carrier family 26 member 3): ISO from ClinVar PMID:12411484; ISO PMID:8896562
- Slc9a3 (solute carrier family 9 member A3): ISO from CTD PMID:26564064
- Stxbp1 (syntaxin binding protein 1): ISO from ClinVar PMID:25693842
- Tgfb2 (transforming growth factor, beta 2): ISO from ClinVar PMID:25046559
- Tnfrsf13b (TNF receptor superfamily member 13B): ISO from ClinVar PMID:17697196
- Umod (uromodulin): ISO from ClinVar PMID:25741868
- Wdr45 (WD repeat domain 45): ISO from ClinVar PMID:23176820

Genes annotated directly: ISO from ClinVar (7):
- Adnp (activity-dependent neuroprotector homeobox)
- Champ1 (chromosome alignment maintaining phosphoprotein 1)
- Asxl3 (ASXL transcriptional regulator 3)
- Amn (amnion associated transmembrane protein)
- Wdr26 (WD repeat domain 26)
- Dock8 (dedicator of cytokinesis 8)
- Dyrk1a (dual specificity tyrosine phosphorylation regulated kinase 1A)

Further genes annotated to more specific terms (61):
- Abcb4 (ATP binding cassette subfamily B member 4)
- Abcg5 (ATP binding cassette subfamily G member 5)
- Acads (acyl-CoA dehydrogenase short chain)
- Acsl5 (acyl-CoA synthetase long-chain family member 5)
- Agk (acylglycerol kinase)
- Agr2 (anterior gradient 2, protein disulphide isomerase family member)
- Aire (autoimmune regulator)
- Ano1 (anoctamin 1)
- Ap1s1 (adaptor related protein complex 1 subunit sigma 1)
- Arid2 (AT-rich interaction domain 2)
- Atp7a (ATPase copper transporting alpha)
- Bptf (bromodomain PHD finger transcription factor)
- Cd3g (CD3 gamma subunit of T-cell receptor complex)
- Cdc42 (cell division cycle 42)
- Cog4 (component of oligomeric golgi complex 4)
- Ctcf (CCCTC-binding factor)
- Dmd (dystrophin)
- Ep300 (EP300 lysine acetyltransferase)
- Epcam (epithelial cell adhesion molecule)
- Fos (Fos proto-oncogene, AP-1 transcription factor subunit)
- Foxp3 (forkhead box P3)
- Fut2 (fucosyltransferase 2)
- Gata2 (GATA binding protein 2)
- Gatad2b (GATA zinc finger domain containing 2B)
- Grwd1 (glutamate-rich WD repeat containing 1)
- Il2ra (interleukin 2 receptor subunit alpha)
- Ldlr (low density lipoprotein receptor)
- Masp2 (MBL associated serine protease 2)
- Mboat7 (membrane bound acylglycerophosphatidylinositol O-acyltransferase MBOAT7)
- Mefv (MEFV innate immunity regulator, pyrin)
- Men1 (menin 1)
- Mlkl (mixed lineage kinase domain like pseudokinase)
- Mon1a (MON1 vesicular trafficking associated A)
- Msh2 (mutS homolog 2)
- Mtor (mechanistic target of rapamycin kinase)
- Myh7 (myosin heavy chain 7)
- Myo1a (myosin IA)
- Percc1 (proline and glutamate rich with coiled coil 1)
- Plvap (plasmalemma vesicle associated protein)
- Pole (DNA polymerase epsilon, catalytic subunit)
- Rnu6atac (RNA, U6atac small nuclear)
- Samd9 (sterile alpha motif domain containing 9)
- Sbds (Sbds, ribosome maturation factor)
- Skic2 (SKI2 subunit of superkiller complex)
- Skic3 (SKI3 subunit of superkiller complex)
- Slc10a2 (solute carrier family 10 member 2)
- Slc37a4 (solute carrier family 37 member 4)
- Slc51b (SLC51 subunit beta)
- Slc5a1 (solute carrier family 5 member 1)
- Slc7a7 (solute carrier family 7 member 7)
- Spint2 (serine peptidase inhibitor, Kunitz type, 2)
- Srcap (Snf2-related CREBBP activator protein)
- Stx3 (syntaxin 3)
- Tert (telomerase reverse transcriptase)
- Tmem208 (transmembrane protein 208)
- Tpm1 (tropomyosin 1)
- Treh (trehalase)
- Ttc7a (tetratricopeptide repeat domain 7A)
- Unc45a (unc-45 myosin chaperone A)
- Wnt2b (Wnt family member 2B)
- Znfx1 (zinc finger, NFX1-type containing 1)
